Organism: Sus scrofa
Source: miEAA, miRBase Seed family mature

microRNAs (1):
- ssc-miR-145-3p

microRNA set: GAUUCCU
